METTL25
Homo sapiens, miEAA, NPInter mature

microRNAs (3):
hsa-miR-132-3p, hsa-miR-129-5p, hsa-miR-212-5p
